Mood Disorder
Homo sapiens, Enrichr library GeDiPNet 2023

Set type: genes associated with a disease
Resource: http://gedipnet.bicnirrh.res.in/

Genes (269):
ABO, ADAMTS6, ADCY3, ADCY7, ADCY8, ADORA2A, ADRA1B, ADRA2A, ADRA2C, ADRB1, AKT1, AMBP, ANK3, APBB2, AR, AREL1, ARFGAP2, ARHGAP15, ARPP21, ARRB2, ATAD2B, ATP2A2, ATP5MK, AVPR1B, BAIAP2,
BAZ1A, BBX, BDNF, BHLHE41, BICRA, BLTP1, BMAL1, BSCL2, CACNA1C, CACNA1D, CAMTA1, CDH8, CELF4, CHRM2, CLOCK, COMT, CREB1, CREB3L1, CRH, CRHBP, CRHR1, CRHR2, CRTC1, CSE1L, CSNK1G1,
CSTF3, CSTPP1, CYP2D6, DAG1, DAO, DAOA, DBH, DCC, DCLK2, DCTN1, DDB2, DELEC1, DGKG, DISC1, DISC2, DLG3, DLG4, DNMT1, DNMT3B, DPP10, DPY19L3, DRD2, DRD3, DRD4, DTNBP1,
DUSP6, EGFLAM, EMCN, ERBB4, ERDA1, ESR1, EXD2, EYS, FAM228B, FEV, FGF2, FKBP5, FOSB, FSTL4, FTO, FYB1, GABBR1, GABRA1, GABRA5, GABRA6, GABRB2, GABRD, GAD1, GAD2, GAL,
GAP43, GLUL, GNB3, GNG12-AS1, GPM6A, GPR50, GRIK2, GRIN2A, GRM3, GSK3B, HCN4, HCRTR1, HDAC1, HDAC2, HDAC4, HES6, HIF1A, HP, HPGDS, HSP90AA1, HSPA4, HTR1A, HTR1B, HTR2A, HTR2C,
HTR3A, HTR4, HTR5A, HTR6, HTR7, HTT, IFNG, IGLV10-54, IL9R, IMPA2, KANSL1, KAT2B, KAZN, KCNK9, KCTD12, KLHDC8B, KLHL29, LDHA, LINC01122, LINC01618, LINC02040, LINC02210-CRHR1, LINC02899, LINC02901, LINGO1,
LMOD1, MAD1L1, MAOA, MAOB, MAP2, MAPK14, MAPT, MAPT-AS1, MCHR1, MIR9-2HG, MTHFR, MYO1H, NAV3, NCAM1, NCAM1-AS1, NCOA5, NEGR1, NFKB1, NLK, NPY, NPY2R, NR1H3, NR3C1, NTF3, NTRK2,
NTRK3, NTS, NTSR1, NUP160, OPRK1, OPRM1, OXT, P2RX7, PAFAH1B1, PBRM1, PDE4B, PDYN, PFKFB3, PFKL, PHF2, PLA2G1B, PLCL2, PMCH, PNOC, POLG, PPARG, PPP4R3A, PRL, PRNP, PROK2,
PROKR2, PRR16, PTGS2, PTH2R, PTPRD, RAB27B, RABGAP1L, RAPSN, RARA, RBFOX1, RELN, RERE, RGS6, RNPS1, S100A10, S100B, SAT1, SERPINA1, SERTAD1, SIGMAR1, SIRT1, SIRT2, SLC12A5, SLC1A2, SLC44A5,
SLC5A7, SLC6A2, SLC6A3, SLC6A4, SMOX, SMS, SORCS3, SOX6, SPR, SPSB4, SSPN, SST, SSTR3, TAC1, TACR1, TBC1D25, TBX1, TCF4, TFAP2D, TGFB1, TH, TIMELESS, TMEM106B, TNC, TNF,
TNFSF13B, TPH1, TPH2, TRPM2, TSNAX, TSNAX-DISC1, TTC12, UBA7, UQCC5, VEGFA, VGF, VPS13A, VRK2, VWC2L, WFS1, WNT3, YLPM1, ZHX3, ZNF804A
